Organism: Caenorhabditis elegans
Source: Gene Ontology annotations
Aspect: biological process
Evidence codes: IMP mutant phenotype

Genes annotated directly (6):
- cdk-5 (Cyclin-dependent-like kinase 5): involved in, IMP (has input dhc-1; occurs in DB neuron; occurs in DA neuron) PMID:22699897
- egl-3 (Neuroendocrine convertase 2): involved in, IMP (occurs in dorsal nerve cord; occurs in motor neuron) PMID:27191843
- unc-104 (Kinesin-like protein unc-104): involved in, IMP (occurs in DB neuron; occurs in dendrite) PMID:22699897
- vps-51 (Vacuolar protein sorting-associated protein 51 homolog): involved in, IMP (occurs in dorsal nerve cord; occurs in motor neuron; has input ida-1) PMID:27191843
- vps-52 (Vacuolar protein sorting-associated protein 52 homolog): involved in, IMP (occurs in dorsal nerve cord; occurs in motor neuron; has input ida-1) PMID:27191843
- vps-53 (Vacuolar protein sorting-associated protein 53 homolog): involved in, IMP (occurs in dorsal nerve cord; occurs in motor neuron; has input ida-1) PMID:27191843

GO term: negative regulation of dense core granule transport
Any process that stops, prevents or reduces the frequency, rate or extent of dense core granule transport.
Identifier: GO:1904810
Synonyms: down regulation of dense core granule transport; down regulation of dense core vesicle transport; down-regulation of dense core granule transport; down-regulation of dense core vesicle transport; downregulation of dense core granule transport; downregulation of dense core vesicle transport
Parent terms: is a negative regulation of intracellular transport; is a regulation of dense core granule transport
Regulates: negatively regulates dense core granule transport
